sarcolemma
Macaca mulatta, Gene Ontology annotations

The outer membrane of a muscle cell, consisting of the plasma membrane, a covering basement membrane (about 100 nm thick and sometimes common to more than one fiber), and the associated loose network of collagen fibers.

Identifier: GO:0042383
Parent terms: is a plasma membrane
Child terms with annotated genes: T-tubule (32)
Aspect: cellular component
Evidence codes: IBA biological aspect of ancestor; IEA electronic annotation; ISS sequence or structural similarity

Genes annotated directly (3):
- ABCC9 (ATP binding cassette subfamily C member 9): is active in, IEA
- ACTN1 (actinin alpha 1): located in, ISS
- PLEC (plectin): is active in, IBA; IEA | located in, IEA

Genes annotated directly: located in, IEA (47):
CACNB1, SGCE, CACNG1, UTRN, CACNB2, LRRC66, PKD2L2, ANXA2, VCL, LAMA2, ATP2B4, PPP3R1, TRIM72, NOS1, PDE9A, SLC2A11, SLC2A5, SLC2A9, ANK3, KRT19, CACNA1C, FLNC, BGN, SGCA, STAC,
SCN5A, ANXA1, AHNAK, SLMAP, FXYD1, DYSF, CIB2, FLOT1, ITGB1, ATP1B1, AQP4, COL6A1, SNTB1, STAC3, STAC2, CDH2, KCNB1, SLC2A3, SLC2A4, COL6A2, SNTA1, CLCN1

Genes annotated directly: located in, IEA | is active in, IBA (4):
DES, CIB1, ATP1A1, SGCG

Genes annotated directly: is active in, IBA (11):
- ANXA5 (annexin A5)
- CAV1 (caveolin 1)
- CAV2 (caveolin 2)
- LOC694628 (annexin A8)
- POPDC2 (popeye domain cAMP effector 2)
- POPDC3 (popeye domain cAMP effector 3)
- RYR1 (ryanodine receptor 1)
- RYR2 (ryanodine receptor 2)
- RYR3 (ryanodine receptor 3)
- SSPN (sarcospan)
- SYNM (synemin)

Genes annotated directly: is active in, IBA | located in, IEA (10):
- SGCZ (sarcoglycan zeta)
- SYNC (syncoilin, intermediate filament protein)
- CAV3 (caveolin 3)
- ALOX12 (arachidonate 12-lipoxygenase, 12S type)
- DMD (dystrophin)
- PGM5 (phosphoglucomutase 5)
- POPDC1 (popeye domain cAMP effector 1)
- SLC8A3 (solute carrier family 8 member A3)
- DAG1 (dystroglycan 1)
- SGCD (sarcoglycan delta)

Further genes annotated to more specific terms (17):
- KCNJ2 (potassium inwardly rectifying channel subfamily J member 2)
- CACNA2D1 (calcium voltage-gated channel auxiliary subunit alpha2delta 1)
- SLC8A1 (solute carrier family 8 member A1)
- STBD1 (starch binding domain 1)
- ATP1A2 (ATPase Na+/K+ transporting subunit alpha 2)
- PPP3CB (protein phosphatase 3 catalytic subunit beta)
- CACNG6 (calcium voltage-gated channel auxiliary subunit gamma 6)
- ANK2 (ankyrin 2)
- BIN1 (bridging integrator 1)
- REM1 (RRAD and GEM like GTPase 1)
- SCN2B (sodium voltage-gated channel beta subunit 2)
- CACNB3 (calcium voltage-gated channel auxiliary subunit beta 3)
- CACNG7 (calcium voltage-gated channel auxiliary subunit gamma 7)
- CACNA1D (calcium voltage-gated channel subunit alpha1 D)
- SCN1A (sodium voltage-gated channel alpha subunit 1)
- ATP1A4 (ATPase Na+/K+ transporting subunit alpha 4)
- CACNA1S (calcium voltage-gated channel subunit alpha1 S)
